Organism: Mus musculus
Source: miEAA, miRWalk GO mature

microRNAs (13):
mmu-let-7b-5p mmu-miR-149-5p mmu-miR-15a-5p mmu-miR-17-5p mmu-miR-181a-5p mmu-miR-19b-3p mmu-miR-223-3p mmu-miR-26a-5p mmu-miR-301b-3p mmu-miR-340-5p mmu-miR-425-5p mmu-miR-7b-5p mmu-miR-9-5p

microRNA set: GO0051938 l glutamate import
